cortical actin cytoskeleton
Rattus norvegicus, Gene Ontology annotations

The portion of the actin cytoskeleton, comprising filamentous actin and associated proteins, that lies just beneath the plasma membrane.

Identifier: GO:0030864
Parent terms: is a cortical cytoskeleton; part of actin cytoskeleton
Child terms with annotated genes: actomyosin contractile ring (7); spectrin (7); actin cap (4); cuticular plate (16); terminal web (4)
Aspect: cellular component
Evidence codes: IBA biological aspect of ancestor; IDA direct assay; IEA electronic annotation; ISO sequence orthology; ISS sequence or structural similarity

Genes annotated directly (22):
- Lasp1 (LIM and SH3 protein 1): located in, IDA PMID:10806114
- Myzap (myocardial zonula adherens protein): colocalizes with, ISS | located in, ISO
- Actn2 (actinin alpha 2): located in, IDA PMID:15505042
- Scnn1a (sodium channel epithelial 1 subunit alpha): located in, IDA PMID:16356937
- Sptb (spectrin, beta, erythrocytic): is active in, IBA | located in, IEA
- Gys2 (glycogen synthase 2): located in, IDA PMID:9003423
- Pdlim2 (PDZ and LIM domain 2): located in, IDA PMID:15505042
- Rdx (radixin): located in, IDA (part of microvillus; part of filopodium; part of lamellipodium; part of thyroid follicular cell) PMID:21047789; IEA; ISO
- Shroom4 (shroom family member 4): colocalizes with, IEA | is active in, IBA | located in, ISO
- Ppp1r9b (protein phosphatase 1, regulatory subunit 9B): is active in, IBA | located in, IEA; ISO
- Llgl1 (LLGL scribble cell polarity complex component 1): is active in, IBA | located in, ISO
- Actn1 (actinin, alpha 1): is active in, IBA | located in, IDA PMID:15505042
- Myo1a (myosin IA): located in, ISS; ISO
- Akap13 (A-kinase anchoring protein 13): colocalizes with, ISS | located in, ISO
- Rapgef3 (Rap guanine nucleotide exchange factor 3): colocalizes with, IDA (part of microvillus; part of filopodium; part of lamellipodium; part of thyroid follicular cell) PMID:21047789 | located in, ISO
- Shroom2 (shroom family member 2): is active in, IBA | located in, ISO
- Slc2a1 (solute carrier family 2 member 1): located in, ISS; IEA; ISO
- Utrn (utrophin): located in, IDA PMID:10760950
- Trpv4 (transient receptor potential cation channel, subfamily V, member 4): located in, IDA PMID:20657843
- Sptbn1 (spectrin, beta, non-erythrocytic 1): is active in, IBA | located in, IEA
- Sptan1 (spectrin, alpha, non-erythrocytic 1): is active in, IBA | located in, IEA
- Actn4 (actinin alpha 4): is active in, IBA | located in, ISO

Genes annotated directly: located in, ISO (11):
Cdh2, Dlc1, Dstn, Eef1a1, Flot2, Gsn, Lancl2, Mlph, Myadm, Myo1f, Nf2

Genes annotated directly: is active in, IBA (19):
Actn3 Capzb Cotl1 Cttn Dbn1 Dbnl Gmfb Gmfg Hcls1 Hip1r Myrip Ppp1r9a Samd14 Shroom1 Spta1 Sptbn2 Sptbn4 Sptbn5 Wdr1

Genes annotated directly: located in, IEA; ISO (8):
- Cap1 (cyclase associated actin cytoskeleton regulatory protein 1)
- Cfl1 (cofilin 1)
- Coro1a (coronin 1A)
- Iqgap1 (IQ motif containing GTPase activating protein 1)
- Med28 (mediator complex subunit 28)
- Mtss2 (MTSS I-BAR domain containing 2)
- Pjvk (pejvakin)
- Plekhh2 (pleckstrin homology, MyTH4 and FERM domain containing H2)

Genes annotated directly: colocalizes with, IEA | located in, ISO (4):
- Misp (mitotic spindle positioning)
- Cldn5 (claudin 5)
- Flot1 (flotillin 1)
- Cdh1 (cadherin 1)

Further genes annotated to more specific terms (28):
Actr2, Anln, Anlnl1, Calb1, Calb2, Cald1, Cib2, Fchsd1, Hfe, Kncn, Krt19, Maea, Myh2, Myh9, Myo1e, Ocm, Piezo1, Piezo2, Pls1, Prkcb, Pstpip1, Pvalb, Rtkn, Snx9, Tmc2,
Triobp, Vcl, Wasl
